# RPS24B

Organism: Saccharomyces cerevisiae
Source: YeastEnrichr library PPI Hubs BioGRID 2018
Set type: interaction partners of the named gene

Genes (66):
- BFR1 (Bfr1p)
- BRE5 (Bre5p)
- CBF5 (pseudouridine synthase CBF5)
- CDC28 (cyclin-dependent serine/threonine-protein kinase CDC28)
- COX20 (Cox20p)
- CRM1 (exportin CRM1)
- DBP8 (ATP-dependent RNA helicase DBP8)
- DHH1 (DExD/H-box ATP-dependent RNA helicase DHH1)
- EBP2 (Ebp2p)
- EFG1 (Efg1p)
- ENP1 (snoRNA-binding rRNA-processing protein ENP1)
- ERG13 (hydroxymethylglutaryl-CoA synthase)
- ESF2 (RNA-binding ATPase activator ESF2)
- GIS2 (mRNA-binding translational activator GIS2)
- HEK2 (Hek2p)
- HRP1 (Hrp1p)
- HRR25 (serine/threonine protein kinase HRR25)
- IME2 (protein kinase IME2)
- KAP95 (karyopherin beta)
- KGD1 (alpha-ketoglutarate dehydrogenase KGD1)
- LSP1 (lipid-binding protein LSP1)
- LTV1 (ribosome biogenesis protein LTV1)
- MAK21 (RNA-binding ribosome biosynthesis protein MAK21)
- MAK5 (ATP-dependent RNA helicase)
- NOB1 (rRNA-binding endoribonuclease)
- NOP14 (snoRNA-binding rRNA-processing protein NOP14)
- NUP84 (Nup84p)
- ORC1 (origin recognition complex subunit 1)
- PDR10 (ATP-binding cassette multidrug transporter PDR10)
- PSA1 (mannose-1-phosphate guanylyltransferase)
- PUF2 (Puf2p)
- PUF3 (mRNA-binding protein PUF3)
- PWP2 (snoRNA-binding rRNA-processing protein PWP2)
- RIO2 (protein kinase RIO2)
- RNA14 (cleavage polyadenylation factor subunit RNA14)
- ROK1 (RNA-dependent ATPase ROK1)
- RPC82 (DNA-directed RNA polymerase III subunit C82)
- RPF2 (rRNA-binding ribosome biosynthesis protein RPF2)
- RPL12A (60S ribosomal protein uL11 RPL12A)
- RVB1 (RuvB family ATP-dependent DNA helicase pontin)
- RVB2 (RuvB family ATP-dependent DNA helicase reptin)
- SBP1 (Sbp1p)
- SEC31 (Sec31p)
- SET1 (histone methyltransferase SET1)
- SKM1 (putative serine/threonine protein kinase SKM1)
- SLF1 (Slf1p)
- SLX9 (Slx9p)
- SPT15 (TATA-binding protein)
- SRO9 (Sro9p)
- SSB2 (Hsp70 family ATPase SSB2)
- TCM62 (Tcm62p)
- TEF1 (translation elongation factor EF-1 alpha)
- TOM1 (E3 ubiquitin-protein ligase TOM1)
- TPD3 (protein phosphatase 2A structural subunit TPD3)
- TSR1 (small subunit rRNA maturation protein TSR1)
- UBC
- UBP3 (mRNA-binding ubiquitin-specific protease UBP3)
- UTH1 (SUN family protein UTH1)
- UTP22 (rRNA-processing protein UTP22)
- UTP8 (Utp8p)
- VAM6 (Vam6p)
- VID24 (glucose-induced degradation complex subunit VID24)
- VID30 (glucose-induced degradation complex subunit VID30)
- YBL111C (uncharacterized protein)
- YNK1 (nucleoside diphosphate kinase)
- YSW1 (Ysw1p)
